Gene list: BCL3 (part 2 of 3)
Species: Homo sapiens
Database: Harmonizome dataset ENCODE Transcription Factor Targets
Description: B-cell CLL/lymphoma 3. This gene is a proto-oncogene candidate. It is identified by its translocation into the immunoglobulin alpha-locus in some cases of B-cell leukemia. The protein encoded by this gene contains seven ankyrin repeats, which are most closely related to those found in I kappa B proteins. This protein functions as a transcriptional co-activator that activates through its association with NF-kappa B homodimers. The expression of this gene can be induced by NF-kappa B, which forms a part of the autoregulatory loop that controls the nuclear residence of p50 NF-kappa B. [provided by RefSeq, Jul 2008] (NCBI Entrez Gene Database, 602)
Link: http://www.ncbi.nlm.nih.gov/gene/602
Set type: transcription factor
Association: target gene-transcription factor associations by binding of transcription factor near transcription start site of gene
Measurement: transcription factor DNA-binding by ChIP-seq

Genes, continued:
HMOX2, HMSD, HNF1A, HNF1B, HNMT, HNRNPA0, HNRNPA1, HNRNPA1L2, HNRNPA1P10, HNRNPA2B1, HNRNPA3, HNRNPAB, HNRNPC, HNRNPD, HNRNPDL, HNRNPF, HNRNPH1, HNRNPH2, HNRNPH3, HNRNPK, HNRNPL, HNRNPLL, HNRNPR, HNRNPU, HNRNPUL1,
HNRNPUL2, HNRNPUL2-BSCL2, HOMER1, HOOK2, HOTAIRM1, HOXA1, HOXA5, HOXB5, HOXB6, HOXB7, HOXB8, HOXB9, HOXC10, HOXC13, HOXC4, HOXC5, HOXC6, HOXC9, HOXD11, HP1BP3, HPCAL1, HPD, HPDL, HPF1, HPS3,
HPS5, HRCT1, HRH1, HROB, HS1BP3, HS3ST3B1, HSBP1L1, HSD11B1L, HSD17B11, HSD17B14, HSD3B7, HSD3BP4, HSF1, HSF2BP, HSH2D, HSP90AB1, HSP90B1, HSPA12B, HSPA1L, HSPA2, HSPA4, HSPA4L, HSPA5, HSPA8, HSPA9,
HSPB1, HSPB6, HSPB9, HSPBAP1, HSPBP1, HSPD1, HSPE1, HSPE1-MOB4, HSPG2, HSPH1, HTR7P1, HTRA2, HTRA4, HUS1, HYAL2, HYAL3, HYCC2, HYI, HYKK, HYOU1, HYPK, IAH1, IARS1, IBA57, IBTK,
ICA1L, ICAM1, ICAM2, ICAM3, ICAM4, ICE1, ICE2, ID1, ID2, ID3, IDE, IDH1, IDH3A, IDH3B, IDI1, IDI2-AS1, IER2, IER3, IER5, IER5L, IFI30, IFI35, IFIH1, IFIT3, IFITM10,
IFNGR2, IFNLR1, IFRD2, IFT140, IFT20, IFT38, IFT46, IFT52, IFT56, IFT70A, IFT70B, IFT74, IFT80, IFT81, IFTAP, IGBP1, IGDCC4, IGF1R, IGF2BP1, IGF2BP3, IGF2R, IGFBP3, IGFBP4, IGFBP6, IGFLR1,
IGHMBP2, IK, IKBIP, IKBKE, IKBKG, IKZF3, IKZF5, IL10RB, IL11, IL11RA, IL12A, IL15, IL18BP, IL19, IL21R, IL22RA2, IL23R, IL27, IL2RB, IL31RA, IL32, IL36G, IL4, IL4I1, IL6R,
IL6ST, IL7, IL7R, ILDR1, ILF2, ILF3, ILK, ILKAP, ILRUN, IMMP2L, IMMT, IMP3, IMP4, IMPA1, IMPA2, IMPDH2, INAFM1, INAVA, INCENP, INF2, ING1, ING2, ING3, ING4, ING5,
INHA, INHBE, INKA1, INKA2, INO80, INO80B, INO80B-WBP1, INO80C, INO80D, INO80E, INPP5D, INPP5E, INPP5F, INPP5K, INSIG1, INSIG2, INSL4, INTS1, INTS10, INTS12, INTS13, INTS14, INTS15, INTS2, INTS3,
INTS4, INTS5, INTS6, INTS7, INTS8, INVS, IP6K1, IPCEF1, IPMK, IPO11, IPO13, IPO4, IPO7, IPO9, IPPK, IQCC, IQCH, IQCK, IQCN, IQGAP3, IRAG1-AS1, IRAK1, IREB2, IRF1, IRF2,
IRF2BP1, IRF2BP2, IRF2BPL, IRF3, IRF4, IRF5, IRF7, IRF9, IRGM, IRGQ, IRS1, ISCA2, ISCU, ISG20, ISG20L2, ISL2, ISLR, ISOC1, ISOC2, IST1, ISY1, ISY1-RAB43, ISYNA1, ITFG2, ITGA3,
ITGAL, ITGAV, ITGB1, ITGB1BP1, ITGB1BP2, ITGB2, ITGB3BP, ITGB5, ITGB7, ITGB8, ITPA, ITPKC, ITPR1, ITPRIPL2, ITSN2, IVL, IVNS1ABP, IWS1, IYD, IZUMO4, JADE1, JADE2, JAG1, JAGN1, JKAMP,
JMJD1C, JMJD4, JMJD6, JMJD7, JMJD7-PLA2G4B, JMJD8, JOSD2, JPT1, JPT2, JPX, JRK, JTB, JUN, JUNB, JUND, JUP, KANK1, KANSL1L, KANSL2, KANSL3, KARS1, KAT2A, KAT2B, KAT5, KAT6A,
KAT6B, KAT7, KAT8, KATNIP, KAZALD1, KAZN, KBTBD2, KBTBD3, KBTBD4, KCMF1, KCNC3, KCNF1, KCNG3, KCNH3, KCNH4, KCNIP2, KCNJ12, KCNK6, KCNN2, KCNN4, KCNQ1OT1, KCNS3, KCP, KCTD10, KCTD11,
KCTD13, KCTD15, KCTD18, KCTD2, KCTD20, KCTD21, KCTD3, KCTD5, KCTD7, KCTD9, KDELR1, KDM1A, KDM1B, KDM3A, KDM3B, KDM4B, KDM4C, KDM4D, KDM5A, KDM5B, KDM5C, KDM6A, KDM8, KDSR, KEAP1,
KGD4, KHDC4, KHK, KIAA0232, KIAA0319L, KIAA0513, KIAA0586, KIAA0753, KIAA0825, KIAA1143, KIAA1191, KIAA1958, KICS2, KIF11, KIF13B, KIF15, KIF16B, KIF18B, KIF1B, KIF20A, KIF20B, KIF21A, KIF22, KIF23, KIF24,
KIF27, KIF2A, KIF2C, KIF3B, KIF3C, KIF5B, KIF9, KIFBP, KIFC2, KIFC3, KIN, KIRREL1, KLC1, KLC2, KLC3, KLF10, KLF13, KLF16, KLF2, KLF4, KLF5, KLF6, KLF7, KLHDC1, KLHDC10,
KLHDC2, KLHDC3, KLHDC4, KLHDC9, KLHL11, KLHL12, KLHL15, KLHL17, KLHL18, KLHL20, KLHL22, KLHL28, KLHL4, KLHL42, KLHL5, KLHL6, KLHL8, KLK10, KLKP1, KLLN, KLRD1, KMT2A, KMT2D, KMT2E, KMT5A,
KMT5B, KMT5C, KNL1, KNOP1, KNTC1, KPNA2, KPNA4, KPNA5, KPNA6, KPNA7, KPNB1, KPTN, KRABD5, KRCC1, KREMEN2, KRI1, KRIT1, KRR1, KRT18, KRT4, KRT8, KRT80, KRTCAP2, KRTCAP3, KSR1,
KTI12, KTN1, KTN1-AS1, KYAT1, KYAT3, KYNU, L1CAM, L2HGDH, L3HYPDH, LACC1, LACTB, LACTB2, LAG3, LAMA5, LAMB1, LAMB2, LAMC1, LAMP1, LAMP3, LAMTOR1, LAMTOR2, LAMTOR3, LAMTOR4, LAMTOR5, LANCL2,
LAPTM4A, LAPTM4B, LAPTM5, LARP4, LARP6, LARS1, LARS2, LAS1L, LASP1, LAT2, LATS1, LBH, LBR, LBX2, LCLAT1, LCMT2, LCN2, LCP1, LDAH, LDHA, LDHB, LEAP2, LEF1, LEKR1, LEMD3,
LENEP, LENG1, LENG8, LENG9, LEO1, LEPROTL1, LETM1, LETMD1, LGALS14, LGALS17A, LGALS8-AS1, LGALS9, LGALSL, LGR4, LHB, LHFPL7, LHX1, LIAS, LIAT1, LIG1, LIG3, LILRB1, LIM2, LIMA1, LIMD1,
LIMD2, LIME1, LIN37, LIN52, LIN54, LIN7B, LIN7C, LINC00029, LINC00111, LINC00173, LINC00200, LINC00235, LINC00242, LINC00261, LINC00265, LINC00273, LINC00304, LINC00309, LINC00313, LINC00324, LINC00327, LINC00339, LINC00467, LINC00471, LINC00472,
LINC00473, LINC00474, LINC00482, LINC00494, LINC00515, LINC00525, LINC00862, LINC01011, LINC01465, LINC01547, LINC01550, LINC01565, LINC01816, LINC02210, LINC02389, LINC02860, LINC02875, LINC02878, LINC02908, LINC02909, LINC03033, LINC03042, LINGO1, LINS1, LIPN,
LIPT1, LIPT2, LLGL2, LLPH, LMAN1, LMAN2, LMBR1, LMCD1, LMF2, LMNA, LMNB1, LMO2, LMTK3, LMX1B, LNP1, LNPEP, LNPK, LOC100128164, LOC100128361, LOC100128573, LOC100128682, LOC100129034, LOC100129148, LOC100129361, LOC100129518,
LOC100129617, LOC100129917, LOC100130093, LOC100130417, LOC100130451, LOC100130880, LOC100130987, LOC100130992, LOC100131347, LOC100131496, LOC100131564, LOC100131655, LOC100131691, LOC100132352, LOC100132356, LOC100132891, LOC100133315, LOC100190940, LOC100268168, LOC100270746, LOC100272217, LOC100286922, LOC100287036, LOC100287042, LOC100287944,
LOC100288181, LOC100288842, LOC100289230, LOC100289361, LOC100289511, LOC100289561, LOC100294362, LOC100379224, LOC100499194, LOC100499489, LOC100505549, LOC100505622, LOC100505666, LOC100506083, LOC100506207, LOC100506469, LOC100506548, LOC100506713, LOC100506746, LOC100506801, LOC100506804, LOC100507217, LOC100507250, LOC100507346, LOC100507501,
LOC100507564, LOC100507577, LOC100507600, LOC100507634, LOC100630918, LOC100630923, LOC113230, LOC143666, LOC145783, LOC148413, LOC149950, LOC150776, LOC152225, LOC153684, LOC155060, LOC256880, LOC283335, LOC283710, LOC284023, LOC284080, LOC284648, LOC284950, LOC286059, LOC286190, LOC286367,
LOC339807, LOC344967, LOC374443, LOC389247, LOC389332, LOC400958, LOC440028, LOC440434, LOC440600, LOC63930, LOC643339, LOC643770, LOC644656, LOC644961, LOC645513, LOC646862, LOC646903, LOC647323, LOC648987, LOC652276, LOC653653, LOC728175, LOC728613, LOC728743, LOC728752,
LOC729603, LOC731424, LOC81691, LOC90784, LOC93622, LOH12CR2, LONP1, LONP2, LONRF1, LONRF3, LOXL2, LOXL3, LPAR1, LPAR2, LPAR5, LPCAT3, LPCAT4, LPIN1, LPIN2, LPP, LPP-AS2, LPXN, LRATD2, LRBA, LRCH1,
LRCH3, LRCH4, LRFN4, LRIG2, LRP10, LRP4, LRP5, LRP6, LRP8, LRPPRC, LRR1, LRRC1, LRRC10B, LRRC14, LRRC23, LRRC24, LRRC27, LRRC28, LRRC32, LRRC37A3, LRRC41, LRRC43, LRRC45, LRRC46, LRRC47,
LRRC49, LRRC58, LRRC59, LRRC71, LRRC73, LRRC8A, LRRC8B, LRRC8D, LRRFIP2, LRRK1, LRRK2, LRRN4CL, LRSAM1, LRTOMT, LRWD1, LSG1, LSM1, LSM11, LSM12, LSM14A, LSM14B, LSM3, LSM4, LSM5, LSM7,
LSP1, LTA4H, LTAP1, LTBP1, LTBP3, LTBP4, LTBR, LTN1, LTO1, LTV1, LUC7L, LUC7L2, LUC7L3, LURAP1L, LUZP6, LXN, LY6E, LY6E-DT, LY6K, LY86, LY9, LYNX1, LYPD5, LYPLA2, LYPLAL1,
LYRM1, LYRM7, LYSMD1, LYSMD3, LYST, LZIC, LZTFL1, LZTR1, LZTS2, M6PR, MAB21L4, MACIR, MACROD1, MAD1L1, MAD2L1, MAD2L1BP, MADD, MAF1, MAFA, MAFG, MAFG-AS1, MAFK, MAGI2, MAGI2-AS3, MAGOH,
MAGOHB, MAIP1, MAK16, MALAT1, MALL, MALSU1, MALT1, MAMDC4, MAML1, MAML2, MAML3, MAMSTR, MAN1B1, MAN2A1, MAN2A2, MAN2B1, MAN2C1, MANBAL, MANF, MAP1B, MAP1LC3B, MAP1LC3B2, MAP1LC3C, MAP2K1, MAP2K2,
MAP2K3, MAP2K5, MAP2K6, MAP2K7, MAP3K10, MAP3K11, MAP3K12, MAP3K13, MAP3K3, MAP3K5, MAP3K6, MAP3K8, MAP4, MAP4K1, MAP4K2, MAPDA, MAPK11, MAPK12, MAPK1IP1L, MAPK6, MAPK7, MAPK8IP3, MAPK9, MAPKAP1, MAPKAPK5,
MAPKAPK5-AS1, MAPKBP1, MAPT, MARCHF3, MARCHF4, MARCHF5, MARCHF6, MARCHF7, MARCHF8, MARCKS, MARCKSL1, MARF1, MARK2, MARK3, MARS1, MARVELD1, MARVELD2, MAST1, MASTL, MAT2A, MATCAP1, MATCAP2, MATR3, MAU2, MAVS,
MAZ, MB21D2, MBD1, MBD2, MBD3, MBD5, MBD6, MBIP, MBLAC1, MBLAC2, MBNL1, MBOAT1, MBOAT7, MBTD1, MBTPS1, MBTPS2, MC1R, MCCC2, MCCD1, MCEE, MCFD2, MCL1, MCM3AP, MCM4, MCM7,
MCM8, MCMBP, MCOLN1, MCOLN2, MCRIP1, MCRIP2, MCRS1, MCTS2, MCUB, MDC1, MDFIC, MDH1, MDH1B, MDH2, MDK, MDM2, MDM4, MDN1, MDP1, ME1, ME3, MEA1, MEAF6, MEAK7, MED1,
MED10, MED11, MED13, MED13L, MED14, MED15, MED16, MED18, MED19, MED20, MED22, MED23, MED24, MED25, MED26, MED29, MED31, MED4, MED6, MED7, MED8, MED9, MEF2A, MEF2D, MEGF11,
MEGF8, MEGF9, MEIG1, MEIOB, MEIOC, MEIS1, MELK, MELTF, MELTF-AS1, MEMO1, MEN1, MEPCE, MESD, MEST, MET, METAP1, METAP1D, METAP2, METRN, METTL1, METTL13, METTL16, METTL17, METTL18, METTL21A,
METTL23, METTL25, METTL25B, METTL26, METTL2A, METTL2B, METTL3, METTL5, METTL6, METTL8, METTL9, MEX3A, MEX3B, MEX3C, MFAP1, MFAP3, MFAP3L, MFGE8, MFN1, MFN2, MFSD1, MFSD11, MFSD2A, MFSD2B, MFSD6,
MFSD6L, MFSD8, MGAT1, MGAT2, MGAT3, MGAT4B, MGAT5, MGC12916, MGC16275, MGC72080, MGME1, MGRN1, MGST1, MGST3, MIA-RAB4B, MICAL1, MICAL2, MICALL2, MICOS13, MICU1, MICU3, MID1IP1, MIDEAS, MIDN, MIEF1,
MIEF2, MIEN1, MIF, MIF4GD, MIIP, MINDY1, MINDY2, MINDY3, MINK1, MINPP1, MIOS, MIR100, MIR103A2, MIR103B2, MIR106B, MIR107, MIR1181, MIR1204, MIR1207, MIR1226, MIR1227, MIR1229, MIR1238, MIR1245A, MIR1245B,
MIR1247, MIR1248, MIR125A, MIR126, MIR1260B, MIR128-1, MIR1281, MIR1292, MIR141, MIR142, MIR1469, MIR146A, MIR1470, MIR150, MIR152, MIR153-1, MIR1538, MIR1539, MIR155, MIR155HG, MIR17, MIR17HG, MIR181A2HG, MIR18A, MIR1908,
MIR191, MIR1913, MIR1914, MIR1915, MIR1915HG, MIR192, MIR193A, MIR193B, MIR194-2, MIR19A, MIR200C, MIR20A, MIR21, MIR22, MIR2277, MIR22HG, MIR23A, MIR23AHG, MIR23B, MIR24-1, MIR24-2, MIR25, MIR27A, MIR27B, MIR2861,
MIR29A, MIR3074, MIR30A, MIR3124, MIR3134, MIR3143, MIR3150A, MIR3150B, MIR3153, MIR3173, MIR3175, MIR3177, MIR3178, MIR3184, MIR3187, MIR3188, MIR3189, MIR3190, MIR3191, MIR3193, MIR31HG, MIR3200, MIR320A, MIR324, MIR339,
MIR33B, MIR345, MIR3613, MIR3615, MIR3621, MIR3648-1, MIR3649, MIR3651, MIR3652, MIR3655, MIR3656, MIR3659, MIR365A, MIR3662, MIR3663, MIR3678, MIR3684, MIR3687-1, MIR378D2, MIR3912, MIR3913-1, MIR3913-2, MIR3917, MIR3918, MIR3925,
MIR3926-1, MIR3926-2, MIR3928, MIR3936, MIR3936HG, MIR3939, MIR3944, MIR3945, MIR3960, MIR423, MIR425, MIR4251, MIR4258, MIR4278, MIR4285, MIR4292, MIR4321, MIR4322, MIR4323, MIR4426, MIR4437, MIR4453, MIR4453HG, MIR4456, MIR4462,
MIR4466, MIR4467, MIR4470, MIR4471, MIR4472-2, MIR4476, MIR4479, MIR4482, MIR4488, MIR4489, MIR4491, MIR4492, MIR4493, MIR4505, MIR4513, MIR4515, MIR4519, MIR4521, MIR4522, MIR4523, MIR4526, MIR4530, MIR4531, MIR4532, MIR4632,
MIR4635, MIR4638, MIR4645, MIR4647, MIR4649, MIR4651, MIR4658, MIR4659A, MIR4659B, MIR4663, MIR4664, MIR4665, MIR4669, MIR4674, MIR4678, MIR4683, MIR4687, MIR4690, MIR4707, MIR4708, MIR4710, MIR4724, MIR4727, MIR4734, MIR4738,
MIR4739, MIR4740, MIR4746, MIR4749, MIR4750, MIR4754, MIR4756, MIR4757, MIR4764, MIR4774, MIR4784, MIR4785, MIR4795, MIR4799, MIR4801, MIR484, MIR486-1, MIR499A, MIR542, MIR554, MIR564, MIR567, MIR570, MIR589, MIR611,
MIR612, MIR614, MIR615, MIR623, MIR632, MIR636, MIR638, MIR647, MIR658, MIR659, MIR663A, MIR663B, MIR7-3, MIR7-3HG, MIR718, MIR759, MIR760, MIR762, MIR766, MIR92B, MIR93, MIR933, MIR935, MIR99B, MIRLET7BHG,
MIRLET7E, MIRLET7I, MIS12, MIS18A, MIS18BP1, MISO1, MISP, MITD1, MIX23, MKKS, MKLN1, MKNK1, MKNK2, MKRN2, MKS1, MLEC, MLF2, MLH1, MLH3, MLKL, MLLT10, MLLT11, MLLT6, MLPH, MLST8,
MLX, MLXIP, MMAA, MMAB, MMADHC, MMD, MMRN2, MMS19, MNAT1, MND1, MNMIP1, MNS1, MNT, MNX1, MOB1A, MOB3A, MOB3C, MOB4, MOCS3, MOGS, MON1B, MON2, MORC3, MORF4L1, MORF4L2,
MORN1, MORN2, MORN4, MOSPD1, MOSPD3, MOV10, MPC1, MPC2, MPDU1, MPEG1, MPG, MPHOSPH10, MPI, MPLKIP, MPP3, MPRIP, MPV17, MRC2, MREG, MRGBP, MRI1, MRM1, MRM2, MRM3, MRNIP,
MROH6, MROH8, MRPL1, MRPL10, MRPL11, MRPL12, MRPL13, MRPL14, MRPL15, MRPL16, MRPL17, MRPL18, MRPL19, MRPL20, MRPL21, MRPL22, MRPL23, MRPL24, MRPL27, MRPL28, MRPL3, MRPL30, MRPL33, MRPL34, MRPL35,
MRPL36, MRPL38, MRPL39, MRPL40, MRPL41, MRPL42, MRPL43, MRPL44, MRPL45, MRPL46, MRPL47, MRPL48, MRPL49, MRPL50, MRPL51, MRPL53, MRPL55, MRPL57, MRPL58, MRPL9, MRPS10, MRPS11, MRPS12, MRPS14, MRPS15,
MRPS16, MRPS17, MRPS18C, MRPS2, MRPS21, MRPS22, MRPS23, MRPS24, MRPS25, MRPS26, MRPS27, MRPS28, MRPS31, MRPS33, MRPS34, MRPS35, MRPS5, MRPS7, MRRF, MRTFB, MRTO4, MS4A1, MS4A10, MS4A7, MSC,
MSH2, MSH3, MSH4, MSH6, MSI2, MSL1, MSL2, MSL3B, MSLNL, MSRA, MSRB1, MST1, MST1P2, MSTO1, MSTO2P, MT2A, MTA2, MTAP, MTARC2, MTBP, MTCP1, MTDH, MTERF1, MTERF2, MTERF3,
MTERF4, MTF1, MTF2, MTFMT, MTFP1, MTFR1L, MTFR2, MTG1, MTG2, MTHFD1, MTHFD1L, MTHFD2, MTHFD2L, MTHFS, MTHFSD, MTIF2, MTIF3, MTMR10, MTMR11, MTMR14, MTMR4, MTMR9, MTNAP1, MTO1, MTOR,
MTPAP, MTPN, MTR, MTRES1, MTREX, MTRF1, MTRF1L, MTRFR, MTSS2, MTTP, MTUS1, MTX1, MTX2, MTX3, MUC1, MUL1, MUS81, MUTYH, MVB12A, MVK, MVP, MX2, MXD1, MXD3, MXI1,
MXRA7, MYADM, MYB, MYBBP1A, MYBPC2, MYBPH, MYC, MYCBP2, MYCBPAP, MYEOV, MYG1, MYH10, MYH7B, MYH9, MYL12A, MYL5, MYL6, MYL6B, MYLIP, MYLK-AS1, MYNN, MYO15A, MYO18A, MYO19, MYO1B,
MYO1C, MYO1E, MYO1G, MYO9A, MYO9B, MYOCD, MYOF, MYOZ3, MYRF-AS1, MZB1, MZF1, MZT2A, MZT2B, N4BP1, N4BP2, N4BP2L1, N4BP3, NAA16, NAA20, NAA25, NAA35, NAA38, NAA40, NAA50, NAA80,
NAAA, NAB1, NAB2, NABP1, NACA, NACC1, NADK, NADK2, NADSYN1, NAF1, NAGK, NAGLU, NAGPA, NAIF1, NAMPT, NANOS1, NANP, NAP1L1, NAP1L4, NAPA, NAPEPLD, NAPRT, NAPSA, NARF, NARS1,
NASP, NAT10, NAT14, NAT9, NATD1, NAXE, NBAS, NBEAL1, NBEAL2, NBN, NBPF1, NBR1, NBR2, NCAPD2, NCAPD3, NCAPG, NCAPG2, NCAPH, NCAPH2, NCBP1, NCBP2, NCBP3, NCEH1, NCF2, NCF4,
NCK1, NCK2, NCKAP1L, NCKAP5L, NCKIPSD, NCMAP, NCOA2, NCOA3, NCOA6, NCOA7, NCOR1, NCOR2, NCR2, NCSTN, NDC1, NDE1, NDOR1, NDRG1, NDST2, NDUFA1, NDUFA10, NDUFA11, NDUFA12, NDUFA13, NDUFA2,
NDUFA3, NDUFA6, NDUFA7, NDUFAB1, NDUFAF1, NDUFAF3, NDUFAF4, NDUFAF5, NDUFAF6, NDUFAF7, NDUFAF8, NDUFB1, NDUFB10, NDUFB2, NDUFB3, NDUFB5, NDUFB6, NDUFB7, NDUFB8, NDUFB9, NDUFC2, NDUFC2-KCTD14, NDUFS1, NDUFS3, NDUFS4,
NDUFS5, NDUFS6, NDUFS7, NDUFS8, NDUFV3, NEAT1, NECAB2, NECAB3, NECAP1, NECAP2, NECTIN2, NECTIN3, NECTIN3-AS1, NEDD1, NEDD8, NEDD8-MDP1, NEDD9, NEIL1, NEK10, NEK2, NEK4, NEK6, NEK7, NEK8, NEK9,
NELFA, NELFB, NELFCD, NEMF, NEMP1, NEMP2, NEU1, NEU3, NEURL2, NEURL3, NEURL4, NEUROD2, NEUROG2, NFAT5, NFATC2IP, NFATC4, NFE2L1, NFE2L2, NFIA, NFIC, NFKB1, NFKB2, NFKBIA, NFKBIB, NFKBID,
NFKBIE, NFKBIL1, NFKBIZ, NFS1, NFU1, NFX1, NFXL1, NFYA, NFYB, NFYC, NGDN, NGLY1, NGRN, NHEJ1, NHERF1, NHLRC1, NHLRC2, NHP2, NHSL3, NIBAN1, NIBAN2, NIBAN3, NICN1, NID1, NIF3L1,
NIFK, NINJ1, NINL, NIP7, NIPA1, NIPA2, NIPAL4, NIPBL, NIPSNAP3A, NIT1, NKAP, NKAPD1, NKAPP1, NKG7, NKIRAS1, NKIRAS2, NKTR, NLE1, NLGN3, NLRP3, NLRX1, NMB, NMD3, NME1, NME1-NME2,
NME2, NME3, NME6, NME7, NMNAT1, NMNAT2, NMRAL1, NMRAL2P, NMT1, NNMT, NOB1, NOC2L, NOC3L, NOC4L, NOCT, NOD1, NOD2, NOG, NOL10, NOL11, NOL12, NOL6, NOL7, NOL8, NOL9,
NOLC1, NOM1, NOMO1, NONO, NOP10, NOP14-AS1, NOP16, NOP2, NOP53, NOP56, NOP58, NOP9, NOPCHAP1, NOSIP, NOTCH1, NOTCH2NLA, NOVA2, NOXA1, NOXO1, NPAS2, NPAS4, NPB, NPC1, NPC2, NPDC1,
NPEPL1, NPHP1, NPLOC4, NPM1, NPM3, NPNT, NPRL2, NPRL3, NPTN, NPTX1, NPY4R, NQO1, NR0B1, NR1D1, NR1D2, NR1H2, NR1H3, NR2C1, NR2C2, NR2C2AP, NR2F1, NR2F2, NR2F6, NR3C1, NR4A1,
NR4A2, NR4A3, NR5A2, NR6A1, NRADDP, NRARP, NRAS, NRBF2, NRBP1, NRDC, NRDE2, NRF1, NRG2, NRN1L, NRP1, NRSN2, NRXN3, NSA2, NSD2, NSD3, NSFL1C, NSL1, NSMCE1, NSMCE2, NSMCE3,
NSMCE4A, NSRP1, NSUN2, NSUN3, NSUN4, NSUN5, NSUN6, NT5C, NT5C2, NT5C3A, NT5DC1, NT5DC2, NT5E, NTAQ1, NTHL1, NTM, NTMT1, NTN1, NTN3, NTN4, NTNG1, NUAK1, NUAK2, NUBP1, NUBP2,
NUCB1, NUCKS1, NUCLEOLIN, NUDCD1, NUDCD2, NUDCD3, NUDT1, NUDT13, NUDT15, NUDT16L1, NUDT17, NUDT18, NUDT19, NUDT2, NUDT21, NUDT22, NUDT3, NUDT4, NUDT4B, NUDT5, NUDT6, NUDT8, NUDT9, NUF2, NUFIP1,
NUFIP2, NUMA1, NUMB, NUMBL, NUP107, NUP133, NUP153, NUP155, NUP160, NUP188, NUP205, NUP210, NUP214, NUP35, NUP37, NUP42, NUP50, NUP54, NUP62, NUP85, NUP88, NUP93, NUS1, NUSAP1, NUTF2,
NVL, NXF1, NXNL2, NXT1, NXT2, OARD1, OAS3, OAT, OAZ1, OAZ2, OAZ3, OBSL1, OCIAD1, OCLN, ODAD1, ODAD4, ODC1, ODF1, ODF2, ODR4, OFD1, OGA, OGDH, OGFOD1, OGFOD2,
OGFOD3, OGG1, OGT, OIP5, OIP5-AS1, OLA1, OLFML2A, OLMALINC, OPA1, OPA3, OPN3, OPN4, OPTN, OR2T1, OR7E91P, ORAI1, ORAI2, ORAI3, ORC1, ORC2, ORC4, ORC5, ORMDL1, ORMDL2, ORMDL3,
OSBPL10, OSBPL2, OSBPL3, OSBPL7, OSBPL8, OSCAR, OSER1, OSGEP, OSGEPL1, OSGIN1, OSGIN2, OSMR, OSR2, OST4, OSTC, OTUB1, OTUD5, OTUD6B, OTUD7B, OTULIN, OVCA2, OXCT1, OXLD1, OXNAD1, OXSM,
OXSR1, OXTR, P2RX2, P2RY11, P2RY12, P2RY2, P2RY6, P2RY8, P3H2, P3H3, P3H4, P4HA1, P4HA3, P4HB, P4HTM, PA2G4, PA2G4P4, PAAF1, PABIR1, PABPC1, PABPC1L, PABPC4, PABPN1, PACS1, PACSIN2,
PAF1, PAFAH1B1, PAFAH1B2, PAFAH1B3, PAFAH2, PAGR1, PAIP2, PAK1, PAK1IP1, PAK2, PAK4, PALB2, PALD1, PALS1, PAM16, PAN2, PAN3, PAN3-AS1, PANK1, PANK2, PANK3, PANX1, PAPOLA, PAPPA, PAQR4,
PAQR6, PARD6A, PARK7, PARL, PARN, PARP1, PARP12, PARP15, PARP16, PARP2, PARP4, PARP6, PARP8, PARPBP, PARS2, PART1, PARVG, PASK, PATZ1, PAWR, PAX5, PAXBP1, PAXIP1, PAXX, PBK,
PBLD, PBRM1, PBX2, PBX3, PBXIP1, PC, PCBD1, PCBD2, PCBP1, PCBP1-AS1, PCBP2, PCCA, PCDH1, PCDH9, PCED1A, PCF11, PCGF1, PCGF2, PCGF6, PCID2, PCIF1, PCLAF, PCM1, PCMT1, PCMTD1,
PCNA, PCNA-AS1, PCNP, PCNX1, PCNX3, PCNX4, PCSK4, PCSK7, PCTP, PCYOX1, PCYT1A, PCYT2, PDAP1, PDCD10, PDCD11, PDCD1LG2, PDCD2, PDCD2L, PDCD4, PDCD5, PDCD6, PDCD6IP, PDCD7, PDCL, PDCL3,
PDE12, PDE1B, PDE4A, PDE4D, PDE6D, PDE7A, PDE7B, PDE8A, PDE9A, PDF, PDGFA, PDGFD, PDHB, PDHX, PDIA5, PDIK1L, PDK1, PDK2, PDLIM1, PDLIM2, PDLIM7, PDP1, PDP2, PDPK1, PDS5A,
PDSS2, PDZD7, PDZD8, PDZD9, PEA15, PEAK1, PEBP1, PEF1, PEG10, PELP1, PEMT, PEPD, PER1, PER2, PES1, PET117, PEX1, PEX10, PEX11B, PEX12, PEX13, PEX16, PEX19, PEX2, PEX3,
PEX39, PEX5, PEX7, PFAS, PFDN2, PFDN4, PFDN5, PFKFB2, PFKFB4, PFKL, PFKM, PFN1, PFN2, PFN4, PGAM2, PGAM5, PGAP3, PGBD1, PGBD2, PGBD4, PGD, PGGT1B, PGK1, PGLS, PGM2L1,
PGM3, PGP, PGRMC1, PGS1, PHACTR4, PHAF1, PHAX, PHB1, PHB2, PHC3, PHETA1, PHF1, PHF12, PHF14, PHF19, PHF20, PHF21A, PHF23, PHF24, PHF5A, PHIP, PHKA2, PHKG2, PHLDA1, PHLDA2,
PHLDA3, PHLDB3, PHOSPHO1, PHPT1, PHRF1, PHTF1, PHTF2, PHYH, PI16, PI4K2B, PICALM, PIDD1, PIERCE1, PIEZO2, PIF1, PIGB, PIGC, PIGF, PIGG, PIGH, PIGL, PIGM, PIGN, PIGO, PIGS,
PIGT, PIGU, PIGV, PIGW, PIGX, PIGY, PIH1D1, PIH1D2, PIK3CA, PIK3CD, PIK3CD-AS1, PIK3IP1, PIK3R1, PIK3R2, PIK3R3, PIK3R4, PIK3R6, PIKFYVE, PILRA, PILRB, PIM2, PIM3, PIMREG, PIN1, PIP4K2B,
PIP4K2C, PIP4P1, PIP5K1A, PIP5K1B, PIP5KL1, PISD, PITPNM1, PJVK, PKD1L1, PKDCC, PKM, PKN2, PKN3, PKP4, PLA1A, PLA2G4C, PLA2G4F, PLA2G6, PLAA, PLAG1, PLAGL1, PLAGL2, PLAU, PLAUR, PLCB3,
PLCB4, PLCD3, PLCE1, PLCG2, PLCXD1, PLD1, PLD3, PLD4, PLD6, PLEC, PLEKHA2, PLEKHA3, PLEKHA7, PLEKHA8, PLEKHA8P1, PLEKHB2, PLEKHF2, PLEKHG2, PLEKHG6, PLEKHH3, PLEKHJ1, PLEKHM2, PLEKHM3, PLEKHN1, PLEKHO1,
PLEKHO2, PLGRKT, PLK1, PLK2, PLK3, PLK4, PLLP, PLOD2, PLOD3, PLP2, PLPBP, PLPP1, PLPP5, PLPP6, PLS1, PLS3, PLSCR1, PLSCR3, PLXNB2, PM20D2, PMAIP1, PMEPA1, PMF1, PMF1-BGLAP, PMM1,
PMM2, PMPCA, PMPCB, PMS1, PMS2, PMS2P1, PMS2P3, PMS2P4, PMVK, PNCK, PNISR, PNKD, PNKP, PNMA1, PNMT, PNN, PNO1, PNP, PNPLA2, PNPLA4, PNPLA6, PNPLA7, PNPLA8, PNPO, PNPT1,
PNRC1, PNRC2, POC1A, POC1B, POC1B-GALNT4, POC5, POFUT1, POFUT3, POFUT4, POGLUT1, POGLUT3, POGZ, POLA2, POLB, POLD1, POLD3, POLD4, POLDIP2, POLDIP3, POLE, POLE2, POLE3, POLE4, POLG, POLG2,
POLI, POLK, POLL, POLR1A, POLR1B, POLR1C, POLR1F, POLR1G, POLR1H, POLR2A, POLR2C, POLR2D, POLR2E, POLR2H, POLR2I, POLR2J4, POLR2K, POLR2L, POLR2M, POLR3A, POLR3B, POLR3C, POLR3D, POLR3E, POLR3F,
POLR3G, POLR3K, POM121C, POMK, POMP, POMT1, POMT2, POMZP3, PON2, PON3, POP4, POP5, POP7, POR, POU2AF1, POU2F1, POU2F2, POU4F3, POU6F1, PPA1, PPA2, PPAN, PPAN-P2RY11, PPBPP2, PPCDC,
PPCS, PPFIA1, PPFIA3, PPFIBP1, PPFIBP2, PPIA, PPIB, PPID, PPIEL, PPIF, PPIG, PPIH, PPIL1, PPIL2, PPIL3, PPIL4, PPM1B, PPM1D, PPM1G, PPM1H, PPM1K, PPM1L, PPM1M, PPM1N, PPME1,
PPOX, PPP1CA, PPP1CB, PPP1CC, PPP1R12A, PPP1R12C, PPP1R13L, PPP1R14A, PPP1R14B, PPP1R15A, PPP1R15B, PPP1R21, PPP1R27, PPP1R35, PPP1R37, PPP1R3B, PPP1R3C, PPP1R3D, PPP1R3E, PPP1R7, PPP1R8, PPP1R9B, PPP2CB, PPP2R1A, PPP2R1B,
PPP2R3B, PPP2R3C, PPP2R5A, PPP2R5B, PPP2R5E, PPP3CA, PPP3CA-DT, PPP3CB, PPP3R1, PPP4C, PPP4R1, PPP4R1L, PPP4R3A, PPP4R3B, PPP5C, PPP6C, PPP6R1, PPP6R3, PPRC1, PPTC7, PPWD1, PPY, PRADC1, PRAF2, PRC1,
PRCC, PRCP, PRDM4, PRDX1, PRDX3, PRDX4, PRDX5, PREB, PRECSIT, PRELID1, PRELID3B, PREPL, PREX1, PRF1, PRH1-PRR4, PRICKLE3, PRICKLE4, PRIM1, PRIMPOL, PRKAA1, PRKAB1, PRKAB2, PRKACB, PRKAG1, PRKAR1A,
PRKAR1B, PRKAR2A, PRKCD, PRKCE, PRKCH, PRKCI, PRKD2, PRKDC, PRKRA, PRKRIP1, PRLH, PRMT1, PRMT2IP, PRMT3, PRMT5, PRMT6, PRMT7, PRMT9, PROCA1, PRORP, PRORSD1P, PROSER3, PRPF18, PRPF19, PRPF3,
PRPF31, PRPF38A, PRPF38B, PRPF4, PRPF40A, PRPF40B, PRPF6, PRPF8, PRPH, PRPSAP1, PRPSAP2, PRR11, PRR12, PRR13, PRR14, PRR18, PRR19, PRR29, PRR7, PRRC2C, PRRG2, PRRT2, PRRT3, PRSS27, PRTG,
PRUNE1, PRXL2A, PSAP, PSAT1, PSCA, PSD, PSD3, PSD4, PSEN1, PSENEN, PSIP1, PSMA3, PSMA3-AS1, PSMA4, PSMA6, PSMB1, PSMB10, PSMB2, PSMB3, PSMB4, PSMB5, PSMB6, PSMB7, PSMB8, PSMC1,
PSMC2, PSMC3, PSMC3IP, PSMC4, PSMC5, PSMC6, PSMD1, PSMD10, PSMD11, PSMD12, PSMD13, PSMD14, PSMD3, PSMD4, PSMD5, PSMD6, PSMD7, PSMD8, PSMD9, PSME1, PSME2, PSME3, PSMG1, PSMG3, PSPH,
PSRC1, PSTK, PSTPIP2, PTAR1, PTBP1, PTBP3, PTCD1, PTCD2, PTCD3, PTCH2, PTDSS1, PTDSS2, PTEN, PTER, PTGER1, PTGER4, PTGES2, PTGES3, PTGR1, PTGR2, PTGR3, PTGS2, PTK2, PTK2B, PTK6,
PTMA, PTMS, PTOV1, PTP4A1, PTP4A2, PTPA, PTPN1, PTPN11, PTPN12, PTPN13, PTPN14, PTPN18, PTPN2, PTPN23, PTPN4, PTPN6, PTPN7, PTPN9, PTPRC, PTPRCAP, PTPRF, PTPRH, PTRH1, PTRH2, PTRHD1,
PUF60, PUM1, PUM3, PURA, PURB, PURG, PUS1, PUS10, PUS3, PUS7, PUSL1, PVR, PVRIG, PVT1, PWP1, PWP2, PWWP2A, PWWP2B, PXK, PXMP2, PXN, PXT1, PYCARD, PYCR2, PYCR3,
PYGB, PYGL, PYGM, PYGO2, PYM1, PYY2, QARS, QPCTL, QRICH1, QSER1, QSOX1, QTGAL, QTMAN, QTRT1, QTRT2, R3HCC1, R3HCC1L, R3HDM1, R3HDML, RAB10, RAB11A, RAB11FIP1, RAB11FIP3, RAB12, RAB13,
RAB14, RAB18, RAB1A, RAB1B, RAB21, RAB22A, RAB24, RAB29, RAB2B, RAB30, RAB33A, RAB33B, RAB34, RAB35, RAB3GAP2, RAB3IP, RAB40C, RAB43, RAB4B, RAB4B-EGLN2, RAB5A, RAB5B, RAB5C, RAB5IF, RAB8A
